Cell type: B cell, Bile duct, Cholangiocarcinoma
Species: Homo sapiens
Database: CellMarker 2.0
Cell Ontology: CL:0000236
Papers: PNOC Expressed by B Cells in Cholangiocarcinoma Was Survival Related and LAIR2 Could Be a T Cell Exhaustion Biomarker in Tumor Microenvironment: Characterization of Immune Microenvironment Combining Single-Cell and Bulk Sequencing Technology. Frontiers in immunology 2021 (PMID 33841428)
Tissue: Bile duct
Condition: Cholangiocarcinoma

Marker genes (3):
- CD3D (CD3 delta subunit of T-cell receptor complex): experiment (PMID 33841428)
- CD7 (CD7 molecule): experiment (PMID 33841428)
- CD79A (CD79a molecule): experiment (PMID 33841428)
